Organism: Homo sapiens
Source: DSigDB
Evidence: ChEMBL activity

Targets (1):
- HSD17B10 (hydroxysteroid 17-beta dehydrogenase 10): Potency 31622.8 nM

Compound: metolazone
